Gene list: r10 part of gigantocellular reticular area
Species: Mus musculus (genes given as human orthologs)
Database: Harmonizome dataset Allen Brain Atlas Adult Mouse Brain Tissue Gene Expression Profiles
Set type: tissue
Association: gene-tissue associations by differential expression of gene across tissues
Measurement: gene expression by in situ hybridization

High expression (1643):
DNAJC3, RPH3AL, NIPAL4, ABCB11, UBQLNL, BTF3L4, RYR3, PLA2G10, DDX39A, PADI1, SGK2, SLC16A10, SLC35H1, TRIM38, ECSIT, CTBP1, CNIH3, NPC1L1, PLK1, REEP5, GUCY1A2, SCUBE2, HOXB13, DIP2A, SACK1H,
NLRP2, STC1, RUSC2, GAB3, ZNRD2, POU2F1, MARCHF5, PYCR3, BMPR2, FGFR2, GUK1, RBM3, MIMS1, WEE2, STARD4, MTF2, PHKG2, POLR3A, FGF13, JUND, DCN, GTF2B, ETV3, SCNN1G, AJUBA,
SMTNL2, YWHAB, ZNF76, CNOT6L, ACTC1, ARL8A, JKAMP, CYP26B1, ARID1B, HOXD4, FKTN, MKI67, IRAK1, TOP2A, PRR23A, VPS11, PNPLA7, NFE2L2, ABCC2, SLC35B2, GATM, TSC22D1, SDR39U1, SLC25A31, UBE2O,
CCT2, SINHCAF, TJP1, DTX1, AGPAT3, ADM, TBL1X, RAN, BLVRA, FOXI1, CSTB, BRAP, SEC16B, B4GALNT3, GNG11, RARA, SPOPL, UBE2G2, PDE4B, SHC3, MTAP, GJB1, GATA2, UTP6, SLC16A5,
ZFAND5, ATP6V1E1, GABPB2, PTX4, SLC10A6, MDC1, NOC3L, BTBD1, AQR, LRRC8E, RUNX1, SH3PXD2B, ATG16L1, CENPP, IKZF1, GALNT15, GJA8, FZR1, GSR, HMGCS2, TXNL4A, TRAF5, TCF25, PPP1R7, ZC3H6,
CDK5, MPZL2, EIF3F, GMFB, GPHN, PLIN3, SCEL, SPEN, MOB3B, AURKA, SLCO3A1, CCKAR, PLOD1, SPRR1A, SLC25A35, GJB5, GALNT12, ARFGEF1, ENTREP1, DCT, CDKN2B, CRADD, SH3BGRL2, LAG3, TLR5,
C10orf90, MRNIP, PTPN18, UNC5B, PGF, PCM1, GEMIN4, NSMCE1, LIG3, EDIL3, GPR37, NEK9, DPF2, CEPT1, SNAP91, PSMD14, FXR1, DNMT3B, NUBPL, STMN4, PKIG, RPL14, PTPRT, S100A16, APP,
CCT8, MDK, GAL3ST4, DISP2, ATP5F1A, C2CD2, SLC38A9, RANBP1, TULP4, CTDSPL, SRPRB, RAG2, QKI, GRN, CIMAP1A, PPP2R1B, SOX10, ST3GAL3, ZNF750, DENND5A, PIGW, OGFOD3, CTSW, MAEA, TTLL9,
CCP110, MED8, KRT32, ITFG1, SPESP1, TTC27, SEMA4C, TAF13, TSSC4, RABEP2, TNFRSF21, SEMA3C, ANLN, ATRAID, SIN3A, DRC2, ARHGAP44, HDAC9, MRPL46, CRYAB, MRPL39, ZNF32, RAB26, PTPRCAP, NME5,
GRIN3B, GFRA3, RPS6, MCRIP2, C3orf38, GPSM3, ATP13A2, TMEM114, VDAC3, ABTB2, ACTA2, COPS5, NALF1, CDC14A, TMEM163, ASPN, BCL2L11, MGAT5B, LAMP1, CLDN11, BAZ2B, PHAX, ZNF408, NRCAM, TSGA13,
TMEM160, RTKN2, GCNT3, BTK, NFKBIE, PDK3, YARS1, CHURC1, TAF4, EEFSEC, CCDC83, HNF1A, HES6, NUDCD1, INSIG1, PIH1D1, PLEKHM1, G6PD, EEA1, GCNT2, MRPL4, ADIPOR2, PPM1A, GJC3, HSF4,
ABCF1, IHO1, URGCP, RABL3, TAGLN3, KRT26, IL20RA, CREB3L1, EXTL3, HOXA4, ABCA2, GAB2, CDC5L, PSMB7, SLC38A2, GSK3B, TEX55, RIMOC1, PTAR1, FGF19, ADCY3, SLC71A1, TRAK1, MYO1D, ZNF397,
TMEFF1, EIF4G2, HDHD3, STAT5A, PTF1A, FSD1, XRN2, PRDM9, FIG4, AIF1, MED23, CAMSAP3, HS3ST1, SLC5A1, TIPARP, RRAGC, TNS2, RPS4Y1, ITGA3, NME1, ELMOD3, FAM217B, ZMYND8, ARHGEF10, NRG2,
MREG, OSGIN1, VAX1, HSCB, PLBD2, GDF15, ZNF689, ACTA1, SLC39A9, ZNF474, METTL22, ZNF503, FAM193A, APLNR, RBM19, TROAP, MAML3, SFRP1, CD5L, FBXO36, SEPHS1, UTP15, SUMO3, ANGPTL1, ELF4,
PREP, DRAM2, BARX2, PRPF18, ATPSCKMT, LMO7, ART3, MAP3K12, TSC22D4, LGSN, FANCL, VAPB, MPZ, SEPTIN7, BPNT2, PGLYRP1, SLC27A4, CSPP1, CXCL16, SYT8, BBC3, KCNG1, ARRDC2, RASSF7, CAST,
NDUFAF1, UGT2A3, LOC100129361, TTLL12, MCPH1, MED31, LDLR, SDR16C5, EPHA8, IQSEC3, OPTN, SPAG7, AVL9, PTDSS1, SLC2A5, HAX1, TCFL5, DCTN4, ERCC8, PPARG, HSD3B2, KLHL14, DDX3X, EIF3C, SCRIB,
SFMBT2, TINAG, MPP4, XCL1, KANK1, PLLP, CXCR2, TFCP2, SNAPC4, BACH2, KPNA1, RPAP1, WNT1, MOG, PLAAT3, RNF20, FGB, BBS10, COPB2, ETV6, LIG1, RNASE2, ATP5PB, CRAT, CHGA,
CMTM4, FAM170A, TTC34, DMWD, KAT8, UCKL1, GNAT1, PSKH1, CASS4, ZC2HC1C, SLC27A2, RASSF2, LHX5, UTS2, TGFB3, ITGA11, BMP5, PCYT1A, CNDP1, PLCXD2, MSH6, EMILIN2, PARPBP, TBC1D8B, PPP6R3,
ARHGDIG, SPATA22, RPL6, ZC3H12C, H1-8, ELOVL1, EFNA3, GJD2, LSM14B, CCDC47, ABHD11, FAM120A, HLF, BOC, JARID2, FBXL9P, PALB2, GFER, SGMS1, LMO4, HSPD1, MARCHF8, ZNF358, RASGRP3, CCDC177,
PTK7, MCM3, SFRP2, PNMA5, MICU2, TLK2, SLC12A8, IGSF3, CHMP2A, CALCB, CLDN12, KCNK13, ATP6V0A1, CRH, ADGRG2, SYT13, TMLHE, ALOX12, SEC23IP, FGGY, MRPS2, KANK2, SACM1L, PKNOX1, FRMD4A,
TAF1D, PSAT1, TMOD3, SLC25A37, SERINC5, SFN, HECTD2, LRRC15, ZNF664, AEN, CRK, HOXC9, RTKN, SHOX2, NDUFB2, MRPL32, LYRM9, NCOA4, ASPA, SLC6A9, SLC12A7, FLVCR2, COP1, SELENOV, CD300LG,
ACOT8, SLF1, HOXA9, DRC10, ARF4, F7, ATP11A, SNX8, SPRR3, PLA2G4A, HEMK2, NDUFA2, ZFP82, TESK1, FRRS1, TCEANC2, SRPK1, CTF1, RPL26, DBNDD2, AIFM2, C18orf54, HACD4, ATRX, STAT3,
TIMM22, RIPPLY3, KXD1, AHCYL1, MED4, HIRA, KATNBL1, LSM6, FAM209B, MFSD6, CNTN2, LETMD1, ADRA1D, FCN1, DHRS9, BDKRB2, SHH, GLT1D1, RIT1, RGS19, CCR6, ADAM15, PADI2, TSPYL5, AGTR1,
KNSTRN, MAP3K20, WDHD1, ADTRP, IL17RC, CPAP, CASKIN2, KLK6, ORC3, GPR45, MYB, GPR150, TXNIP, ANKS1A, PRSS45P, COPS3, ETAA1, SYPL1, CMSS1, DYNC1LI2, MMP11, PLK3, FBXO21, FAM76B, FRMPD1,
OR6S1, ZC3HAV1L, CTSS, FUT4, SNX22, SLC38A1, TMEM63A, NFYB, COL11A1, CBR3, SUV39H2, EIF4ENIF1, APOL6, NECAB2, LRRIQ4, TMEM11, CMTM5, MLXIPL, SUGP2, MTCL3, CDS2, SYS1, ANKRD33, DLX5, DDX18,
LMO2, ESS2, UBASH3A, ATP2B3, LHX4, BMPR1B, P2RY10, MR1, MALL, SUPT3H, CEP120, ATAD3A, LSAMP, ISLR2, PMPCA, ANKRD55, CCDC66, GTF3C6, HES2, GDAP2, RPL8, NFATC2IP, NSUN3, PLA2G6, TCTA,
MRPL22, DNAJC27, SLC26A5, EIF5, EMD, SULT4A1, TLE6, SEMA4A, MGST3, UTP3, ATP8B2, ABCD4, HLX, RIMS4, TMF1, GTF2A2, CIMAP1D, C3orf52, ODF2L, ZSWIM2, C1orf210, SAMD3, RAD17, HMBOX1, FRMD5,
SPRED2, NDNF, IDE, FJX1, TM6SF1, DGKE, TAAR2, DPYSL4, PSMB6, ARG1, GAB1, POU4F1, DHRS13, EP300, GRM6, MAPK9, ATP1B4, HAPLN2, MTBP, VARS2, TALDO1, KLHL15, UTP4, PIF1, ANO2,
MTTP, SLC25A27, JAM2, UBR4, SOWAHB, VDR, SLC26A8, MYOT, ADHFE1, RFT1, FOSL1, ELP3, LMTK1, SELENOP, SCARB1, DENND3, EXOG, THAP4, THUMPD2, EPHA10, KIF23, UGP2, SPMAP2, APBB2, ATP6V1B2,
CABP2, UNC80, TSGA10, TOR1AIP2, HPS4, DTL, MYLK, MPND, OBI1, RIN2, YIPF1, MOBP, ESPL1, CERT1, CYP27A1, TEFM, OAZ2, ZFYVE16, SLCO6A1, CDKN1A, DNMT1, ZNF518A, HMGA1, ANKRD46, DMXL1,
USP54, TPH2, AIMP1, KCTD5, RANGAP1, TRIM24, TBC1D4, MRPS12, FBXO2, PIGL, RBM38, PLCE1, SHISAL2B, BIN3, FMC1, LPAR3, OPN1LW, ADAM19, CTLA4, DSC1, ALDOA, SOX8, COL22A1, KANK3, ATM,
UGT8, TCAF2, OCM, EPS15L1, TMEM201, C2orf42, C1QTNF9B, SCN3B, HCRTR2, TRAPPC1, MROH6, MTRR, SPATA20, TRMT11, ZNF706, OSTM1, HSP90AB1, NXPE2, HOXA5, YWHAG, NEURL3, LPAR1, ZNF688, DPYSL5, MORC3,
BIN1, SOD1, SAP18, PACS2, APC2, BBS7, EGLN3, ASPDH, ADAMTS16, TECR, FA2H, FRMD4B, EML1, ZFTA, MYRF, MAP3K6, LIPE, TMEM53, SSR4, ZNF286A, SGO2, AIRE, CFAP418, TSPAN6, ACSL1,
TMEM143, ERGIC1, DNAJB12, LONP1, RNF13, METTL26, MYC, ACP6, RRP7A, TSHB, FOLR2, MAST4, IKBKB, MCCC1, HOXD9, STAG3, LGALS9B, TMT1A, TRIB3, ZFYVE1, TMEM238, NOX1, EHF, USP7, NDRG3,
OR4C45, TBXA2R, DNAJB7, L3HYPDH, ACSL4, WASHC1, CSK, PARVB, MAN1B1, DHRS7, UNC13C, CDK5RAP1, ZMAT3, RNF103, HNF1B, STIL, TRPV1, UQCR11, CCDC32, FETUB, RNASEH2A, NFAM1, NDRG1, ACADM, SGK1,
RYK, ENPP6, ADGRL2, ATF4, TRIM25, ESF1, NEIL2, LOXL3, OR52L1, CEP15, RBM44, RAP2C, TMUB2, USP33, EFHD1, IL17RD, SGIP1, ME1, ATP6V1G1, SSPOP, CCHCR1, G0S2, SRD5A3, MED12, TMEM97,
CCDC110, CHODL, ASB2, APAF1, CARNS1, TRIM63, UTP18, GFI1B, SH2D3C, GK, HTR2A, GPR26, PKD2L2, FNBP1, SNCG, S100B, NCDN, ALG9, ERAP1, SNRNP35, BOP1, SLAMF9, SEPTIN4, ADRM1, XYLT2,
POLR2B, CST11, MSRB2, UCK1, FAM170B, NTF4, DDX59, SPATA7, MPZL3, MAG, PRKN, KANSL2, MMAA, EHD4, LY75, NDUFAF2, FBXO16, SETBP1, IQCK, FADS3, MCF2, CAPN3, EEF2, FNDC3B, UBL7,
CEP57, TMPRSS5, CANT1, FRS3, MT-ND3, SKP2, NPRL3, SLC10A5, SHQ1, IL21, CPXM2, TBX6, KCNE2, PDLIM2, RND3, CSF1, SUPT5H, SF3B5, RAB11FIP5, TLN1, P2RY12, GSPT2, FIMP1, KCNA1, GLTP,
SLC68A1, SEC61G, GSN, PHF21B, DNMT3A, MEX3A, DUSP7, ZNF628, ZNF174, ACTR2, GK5, MCOLN3, ATP10B, DAZAP2, PHLPP1, RPS20, C5orf63, TWNK, CPA6, H3C8, C5AR1, EVA1A, MAPK13, MDGA1, NUDT19,
IL40, DNTTIP1, CHST10, MTERF3, TMBIM1, TGIF2LX, GNA13, CYP2C9, WDR31, CER1, EIF2AK2, PDLIM7, EMP1, CNTD1, GET1, CYP11A1, CD80, PSMA6, CCR3, LRMDA, TEX28, PPP1CA, PIAS4, STAT1, SRXN1,
GABARAP, TEX10, PIGP, P2RX6, OSBPL2, CCDC43, OLIG2, VPS26C, AP2A2, KLHL34, ABCA4, DNAH11, ITPK1, CHRNA1, ZNF280C, CSDE1, HGH1, DNMBP, PLEKHH1, ZNF385B, IL17F, ZFP41, KMO, C9orf40, NXPE3,
GBE1, CLASP1, DOK1, LOC101929469, RRM1, ARMC7, MBP, BLOC1S1, PEX5L, ZBTB48, CD1D, DMBX1, PELO, CNGA4, TPD52L2, NAT8, BAHCC1, RND2, SETD5, PLP1, FCER1A, PTGER3, TMEM50B, MCTP1, TLR1,
GRHL2, PITPNM3, H2BC17, MIF, PDPN, OR52D1, THOC2, PRSS56, IFT70A, CEACAM1, BNC1, TRIM16, LOC101929327, ITGB1BP1, TMED4, SPIDR, PLD5, APBB3, SLC22A13, OVCA2, CNGB3, OPN4, HDAC8, SYCE1, SLC25A17,
ATP2C2, ERAS, IP6K1, BCL2L12, PANK4, SRP72, KLHL24, TTC39A, NPDC1, DTNBP1, ARRB2, ITSN2, GPR6, ARHGEF40, CPB1, HSF2BP, VNN1, TRMT112, MCRS1, SRGAP3, DUSP23, UBA3, ZNF513, CHRNA7, AQP9,
WFDC5, HACD1, VPS13A, ENDOD1, YWHAZ, C1QTNF6, RHCG, ARRDC1, EI24, CASP8AP2, MYH13, MORF4L1, PATL2, CATSPER3, CA8, TP53I13, AKAP6, COL6A2, DNAH10, LMF1, BSND, PATZ1, CMTM3, LAP3, MRPL19,
ANKH, MARCHF4, PPCS, DTX2, HGS, NANOG, CARMIL3, CACNB3, CRY2, BEX3, HARS2, RAB43, CCNDBP1, TLCD4, RAB3GAP2, FECH, THOC5, ASPHD2, BBS2, HS6ST1, CCER1, PRORP, STK4, DCAF8, ZSCAN22,
RBBP4, SLC51A, FBXL20, PCBP3, SERPINB1, RABGAP1, EOMES, WT1, MTCH1, TRAF7, BNIPL, OXA1L, CPN2, FAM89B, SOX11, MAGEB1, MOGAT1, IQCF5, CFAP298, KCNA6, IGF2R, TPPP3, COPA, STAT4, HOXB6,
SMIM14, USP25, MMP15, FANCE, ABCA7, APEH, QDPR, IFFO2, M6PR, COPS6, RAB29, CIAO1, TMEM185B, NOTCH3, RAB3IP, GABRP, CRP, MRPS22, GFRA1, HCCS, SLC15A3, RBM18, CCAR1, CCDC92, LGR5,
TNIP3, TUBB4A, GPR158, SAMHD1, LIPT2, LEPROT, GPR152, B4GALNT2, ZNF648, LRRC3B, NUFIP1, CKAP2L, WDR46, CDK6, RMND5A, APOM, TCIRG1, FGF20, HHATL, NEURL4, WNT8B, AWAT1, MRPL54, CDC50A, PROC,
AGBL1, PLET1, SLC6A4, YRDC, CLYBL, LRP12, WNT2B, WDR81, YIPF6, OSCP1, PSMD13, YWHAQ, KCNJ8, CD3E, SEZ6L2, CPEB3, CXCL3, STEAP2, COX4I1, TSHZ2, NEU1, ANGEL2, WDR41, OR13C8, KCNJ16,
LDB1, CCDC54, ACYP2, CLHC1, GABRG1, PABPC5, SEMA5B, TEDC2, CFP, STEAP3, ELOC, C3, RGS5, ZNF567, MBD3, MLC1, LZTS2, PDCL, PTPN5, SDCBP, PDGFD, TMEM98, POU4F3, GPRIN2, BAG2,
SOS1, SMURF2, NR3C2, SMARCA2, C5orf34, LAT, ABCB8, DBT, DNASE1L1, CEP162, UBXN11, IRF9, STMN3, SELENOK, IKZF2, AKIRIN1, WDR11, TAS2R1, MAPK12, CNTN1, ACSS3, MON1A, MRPS15, PPM1G, TRAM2,
NR1D2, SIGLEC9, MAP4K2, KCP, UTRN, STAC, KLRG2, SLC25A45, PXN, ADI1, A3GALT2, PRKCA, NRF1, EIF4A3, C1orf53, MYOM2, PLEKHS1, C21orf91, KREMEN1, PEX11B, GBX2, ARMC10, CCL3L3, MTF1, GRAMD2B,
DOP1B, PCDHA13, SEMA4D, VPS18, LRRC10B, SNRNP40, STN1, TRIM2, FAM178B, LIPN, CENPK, ZNF786, BRAT1, SARDH, AXL, USO1, RIMS1, PYCR1, NAA30, KATNB1, MAP4K5, CFAP20, LZIC, AGRN, OMG,
NDUFV2, SCGN, FOXD3, UBE3A, SLC35F3, TXNDC9, SLC22A15, KCNC3, LTF, ZFC3H1, PHLDB1, CEP164, GOLGB1, AOX1, PDE7A, ASB6, POLR1C, TTYH2, PANX3, CASP8, SYNGR3, ALG2, NUDT21, RBSN, TNPO1,
ASF1B, KREMEN2, ELMO3, VPS37B, JUNB, GFAP, TEX36, VARS1, ADAMTSL2, TAF3, CNIH1, LHFPL1, INPP5F, DND1, SNX5, TRAF3, CBFB, GSX2, ELAC2, YWHAH, DNAJA1, ABHD10, SPDL1, SGPP1, AKAP12,
CTNND2, EPS8L3, IYD, PRR5L, TMEM62, DIS3L, TAS2R40, LRRC8A, C11orf86, ZNF341, FIGNL1, ADGRG4, TPST2, SEC24A, CXCR4, CCR2, SI, TAT, HSPA13, SEC16A, PFKFB1, CBX2, MSH5, PTPRU, FRMD6,
RHOG, IL1RN, RPL4, PHB1, FAM124B, ITGB5, WDR74, SLC45A1, MTCH2, NDE1, PRRX2, ATP9B, RBM4B, BRD8, GEMIN5, EIF2B4, SIRT2, NUP133, PARVA, BIRC5, PIEZO1, AGFG1, TMED9, TMPRSS11F, UGT2B17,
MBD4, MED12L, NEGR1, BMX, DOK4, TIMD4, DENND2C, CXCL2, LY6D, VCPIP1, UCN3, LGALS1, TOR4A, ZNF251, ARPC2, VEGFB, PAM, FAM149A, TMPRSS6, MTFP1, VPREB3, GHRL, ABHD14A, NPC1, CSNK1G2,
P3H1, GBA1, ADCY9, TRIM47, ATP1B3, DCTN1, RHOA, NDRG2, SYNJ2BP, EEF1D, INTS1, PRSS38, ANXA13, SACK1E, ACSS2, STK38L, CRLF2, ATP6V1G2, KDM4B, USP35, FAM221A, EDA2R, STRAP, KCNJ12, AKNAD1,
DNAAF5, MGARP, TSR3, PLXNA3, NCF1, ITPR3, GPR62, IL1B, PLAUR, MINDY4, PRNP, BLTP2, PDGFA, PRPF8, ERF, TBXT, LIMK2, DPH6, LEO1, NCAPG, MORC2, SDHD, TNFRSF12A, CCDC124, IRAK3,
IQCF1, POU2AF2, PLIN2, DSTN, IRF1, SPMAP2L, FAM162A, ACER1, VWA8, INPP5E, NACA, C1GALT1, SPACA3, GCC2, ZC2HC1A, TMEM52B, ACADS, PARD6G, C1orf174, ETS1, AKTIP, ADCY7, ATP6AP1, SOAT2, VRTN,
SPTA1, DBNL, FGD5, ZNF280B, MYH7, GNAS, FAH, SEC61A2, PIP4P1, IMPA2, SH3BP5L, RHBDF2, STXBP1, CENPL, RASSF5, SLC22A2, SASS6, ENKD1, GNAZ, CSTA, RNF151, DAAM2, SEMA6A, TRMT5, IFT54,
RAB20, NTRK3, RNF138, STARD5, FHIT, GABRA6, RAB3GAP1, NME2, SIK3, GUCA1B, QPRT, GNG3, AMBN, DNAJC5G, MPHOSPH10, RELB, ZDHHC18, TMT1B, MSMO1, PCF11, HYAL1, TAS2R38, TMEM125, TTF2, TMEM218,
HMX3, TMEM150C, STX18, IL20RB, RNF128, HES3, KIF12, HSPB1, RND1, TIGD4, LOC101928991, TUBB1, KEAP1, FCER1G, MANBAL, PLXNB3, GPN3, BIVM
